# positive regulation of replicative senescence (GO:1904728)

Organism: Homo sapiens
Source: miEAA, GO Annotations mature

microRNAs (1):
hsa-miR-21-5p
